protein O-linked glycosylation
Rattus norvegicus, Gene Ontology annotations

A glycoprotein biosynthetic process starting with the covalent linkage of carbohydrate or carbohydrate derivative unit via a glycosidic bond to the oxygen atom of a serine, threonine, hydroxylysine, hydroxyproline or tyrosine side chain in a protein, which can be further elongated with the sequential addition of sugar units resulting in the formation of a protein O-linked glycan.

Identifier: GO:0006493
Synonyms: protein amino acid O-linked glycosylation
Parent terms: is a glycoprotein biosynthetic process
Child terms with annotated genes: protein O-linked glycosylation via N-acetylgalactosamine (14); protein O-linked glycosylation via mannose (18); protein O-linked glycosylation via fucose (8); protein O-linked glycosylation via glucose (6); protein O-linked glycosylation via galactose (2); protein O-linked glycosylation via xylose (54)
Aspect: biological process
Evidence codes: IBA biological aspect of ancestor; IDA direct assay; IEA electronic annotation; IMP mutant phenotype; ISO sequence orthology; ISS sequence or structural similarity; TAS traceable author statement

Genes annotated directly (17):
- Galnt13 (polypeptide N-acetylgalactosaminyltransferase 13): acts upstream of or within, ISO | involved in, IBA
- C1galt1c1 (C1GALT1-specific chaperone 1): acts upstream of or within, ISO | involved in, ISS; IEA; ISO
- C1galt1c1-ps1 (C1GALT1-specific chaperone 1, pseudogene 1): involved in, IEA
- Galnt1 (polypeptide N-acetylgalactosaminyltransferase 1): acts upstream of or within, ISO | involved in, TAS PMID:12364335; ISS; IBA
- Poglut1 (protein O-glucosyltransferase 1): acts upstream of or within, ISO | involved in, IBA
- B3galnt2 (beta-1,3-N-acetylgalactosaminyltransferase 2): involved in, IBA; ISO
- Galnt7 (polypeptide N-acetylgalactosaminyltransferase 7): acts upstream of or within, ISO | involved in, IBA; IEA
- Galntl6 (polypeptide N-acetylgalactosaminyltransferase-like 6): involved in, IBA; IEA
- Galnt3 (polypeptide N-acetylgalactosaminyltransferase 3): acts upstream of or within, ISO | involved in, ISO
- Ogt (O-linked N-acetylglucosamine (GlcNAc) transferase): acts upstream of or within, ISO | involved in, IDA PMID:10542233; IMP PMID:24995978; IDA PMID:9083067; IEA; 2 more
- A4gnt (alpha-1,4-N-acetylglucosaminyltransferase): acts upstream of or within, ISO | involved in, IBA
- St6galnac2 (ST6 N-acetylgalactosaminide alpha-2,6-sialyltransferase 2): involved in, IBA; ISO
- Xxylt1 (xyloside xylosyltransferase 1): involved in, IEA
- Galnt10 (polypeptide N-acetylgalactosaminyltransferase 10): acts upstream of or within, ISO | involved in, IBA; IEA; ISO
- Trak2 (trafficking kinesin protein 2): involved in, IDA PMID:12435728
- Pomk (protein-O-mannose kinase): involved in, IEA; ISS; IBA; ISO
- Pomgnt1 (protein O-linked mannose N-acetylglucosaminyltransferase 1 (beta 1,2-)): acts upstream of or within, ISO | involved in, ISS; IEA; ISO

Genes annotated directly: acts upstream of or within, ISO (4):
- C1galt1 (core 1 synthase, glycoprotein-N-acetylgalactosamine 3-beta-galactosyltransferase, 1)
- Large1 (LARGE xylosyl- and glucuronyltransferase 1)
- St8sia6 (ST8 alpha-N-acetyl-neuraminide alpha-2,8-sialyltransferase 6)
- Vegfb (vascular endothelial growth factor B)

Genes annotated directly: involved in, ISS; ISO (4):
- Fut9 (fucosyltransferase 9)
- Fut4 (fucosyltransferase 4)
- Pomgnt2 (protein O-linked mannose N-acetylglucosaminyltransferase 2 (beta 1,4-))
- Eogt (EGF domain specific O-linked N-acetylglucosamine transferase)

Genes annotated directly: involved in, IEA; ISO (5):
- Mgat5b (alpha-1,6-mannosylglycoprotein 6-beta-N-acetylglucosaminyltransferase B)
- Tet3 (tet methylcytosine dioxygenase 3)
- Galnt2 (polypeptide N-acetylgalactosaminyltransferase 2)
- Pomt1 (protein-O-mannosyltransferase 1)
- Pomt2 (protein-O-mannosyltransferase 2)

Genes annotated directly: involved in, ISO (4):
Fktn, Pgm3, Tet1, Tet2

Genes annotated directly: involved in, IBA (9):
Galnt6 Galnt11 Galnt18 Galnt17 Galnt12 Galnt5 Galnt9 Galnt15 Galnt16

Shown not to apply (2):
- Plod1 (procollagen-lysine, 2-oxoglutarate 5-dioxygenase 1): involved in, ISO
- Plod2 (procollagen lysine, 2-oxoglutarate 5-dioxygenase 2): involved in, ISO

Further genes annotated to more specific terms (79):
- Angpt1 (angiopoietin 1)
- B3galt6 (Beta-1,3-galactosyltransferase 6)
- B3gat1 (beta-1,3-glucuronyltransferase 1)
- B3gat2 (beta-1,3-glucuronyltransferase 2)
- B3gat3 (beta-1,3-glucuronyltransferase 3)
- B3glct (beta 3-glucosyltransferase)
- B4gat1 (beta-1,4-glucuronyltransferase 1)
- Chpf (chondroitin polymerizing factor)
- Chpf2 (chondroitin polymerizing factor 2)
- Chst11 (carbohydrate sulfotransferase 11)
- Chst12 (carbohydrate sulfotransferase 12)
- Chst13 (carbohydrate sulfotransferase 13)
- Chst14 (carbohydrate sulfotransferase 14)
- Chst3 (carbohydrate sulfotransferase 3)
- Chst7 (carbohydrate sulfotransferase 7)
- Chsy1 (chondroitin sulfate synthase 1)
- Chsy3 (chondroitin sulfate synthase 3)
- Colgalt1 (collagen beta(1-O)galactosyltransferase 1)
- Crppa (CDP-L-ribitol pyrophosphorylase A)
- Csgalnact1 (chondroitin sulfate N-acetylgalactosaminyltransferase 1)
- Csgalnact2 (chondroitin sulfate N-acetylgalactosaminyltransferase 2)
- Dpm1 (dolichyl-phosphate mannosyltransferase subunit 1, catalytic)
- Dse (dermatan sulfate epimerase)
- Ext1 (exostosin glycosyltransferase 1)
- Ext2 (exostosin glycosyltransferase 2)
- Extl1 (exostosin-like glycosyltransferase 1)
- Extl3 (exostosin-like glycosyltransferase 3)
- Fkrp (fukutin related protein)
- Fut1 (fucosyltransferase 1)
- Fut2 (fucosyltransferase 2)
- Fut8 (fucosyltransferase 8)
- Galnt14 (polypeptide N-acetylgalactosaminyltransferase 14)
- Galnt4 (polypeptide N-acetylgalactosaminyltransferase 4)
- Gcnt1 (glucosaminyl (N-acetyl) transferase 1)
- Glce (glucuronic acid epimerase)
- Gxylt1 (glucoside xylosyltransferase 1)
- Gxylt2 (glucoside xylosyltransferase 2)
- Hs2st1 (heparan sulfate 2-O-sulfotransferase 1)
- Hs3st1 (heparan sulfate-glucosamine 3-sulfotransferase 1)
- Hs3st2 (heparan sulfate-glucosamine 3-sulfotransferase 2)
- Hs3st3a1 (heparan sulfate-glucosamine 3-sulfotransferase 3A1)
- Hs3st3b1 (heparan sulfate-glucosamine 3-sulfotransferase 3B1)
- Hs3st4 (heparan sulfate-glucosamine 3-sulfotransferase 4)
- Hs3st5 (heparan sulfate-glucosamine 3-sulfotransferase 5)
- Hs3st6 (heparan sulfate-glucosamine 3-sulfotransferase 6)
- Hs6st1 (heparan sulfate 6-O-sulfotransferase 1)
- Hs6st2 (heparan sulfate 6-O-sulfotransferase 2)
- Hs6st3 (heparan sulfate 6-O-sulfotransferase 3)
- Igf1 (insulin-like growth factor 1)
- Large2 (LARGE xylosyl- and glucuronyltransferase 2)
- Lipc (lipase C, hepatic type)
- Ndst1 (N-deacetylase and N-sulfotransferase 1)
- Ndst2 (N-deacetylase and N-sulfotransferase 2)
- Ndst3 (N-deacetylase and N-sulfotransferase 3)
- Ndst4 (N-deacetylase and N-sulfotransferase 4)
- Nus1 (NUS1 dehydrodolichyl diphosphate synthase subunit)
- Plod3 (procollagen-lysine, 2-oxoglutarate 5-dioxygenase 3)
- Pofut1 (protein O-fucosyltransferase 1)
- Pofut2 (protein O-fucosyltransferase 2)
- Poglut2 (protein O-glucosyltransferase 2)
- Poglut3 (protein O-glucosyltransferase 3)
- Pxylp1 (2-phosphoxylose phosphatase 1)
- Rxylt1 (ribitol xylosyltransferase 1)
- Sec1 (secretory blood group 1)
- Slc10a7 (solute carrier family 10, member 7)
- Slc35b2 (solute carrier family 35 member B2)
- Slc35c2 (solute carrier family 35 member C2)
- Slc35d1 (solute carrier family 35 member D1)
- Slc35d2 (solute carrier family 35 member D2)
- Tmem260 (transmembrane protein 260)
- Tmtc1 (transmembrane O-mannosyltransferase targeting cadherins 1)
- Tmtc2 (transmembrane O-mannosyltransferase targeting cadherins 2)
- Tmtc3 (transmembrane O-mannosyltransferase targeting cadherins 3)
- Tmtc4 (transmembrane O-mannosyltransferase targeting cadherins 4)
- Ugdh (UDP-glucose 6-dehydrogenase)
- Ust (uronyl-2-sulfotransferase)
- Vangl2 (VANGL planar cell polarity protein 2)
- Xylt1 (xylosyltransferase 1)
- Xylt2 (xylosyltransferase 2)
